Organism: Homo sapiens
Source: Probes & Drugs

Targets (4):
- AURKA (aurora kinase A): biochemical pActivity 6.23
- INCENP (inner centromere protein): biochemical pActivity 6.1
- AURKB (aurora kinase B): biochemical pActivity 4.87
- TPX2 (TPX2 microtubule nucleation factor): biochemical pActivity 6.23

Compound: PD181573
